thioredoxin-dependent peroxiredoxin activity
Schizosaccharomyces pombe, Gene Ontology annotations

Catalysis of the reaction: [thioredoxin]-dithiol + a hydroperoxide = [thioredoxin]-disulfide + an alcohol + H2O.

Identifier: GO:0140824
Parent terms: is a peroxiredoxin activity
Child terms with annotated genes: thioredoxin peroxidase activity (5)
Aspect: molecular function
Evidence codes: EXP inferred from experiment; IDA direct assay; IEA electronic annotation; ISS sequence or structural similarity

Genes annotated directly (3):
- bcp1 (thioredoxin peroxidase): enables, IEA; ISS
- gpx1 (H2O2 scavenger glutathione peroxidase Gpx1): enables, EXP PMID:18162174; IDA PMID:20356456; IEA
- tpx1 (thioredoxin peroxidase Tpx1): enables, IDA PMID:20356456; IEA

Further genes annotated to more specific terms (2):
- pmp20 (thioredoxin-related chaperone Pmp20)
- but1 (thioredoxin family protein But1)
